Organism: Mus musculus
Source: Enrichr library MGI Mammalian Phenotype 2017
Set type: genes associated with a phenotype

Genes (14):
Bmp7, Chuk, Fgfr2, Fuz, Grem1, Hand2, Jag2, Lrp4, Mycn, Reck, Rspo2, Sfn, Sp8, TP63

Set: MP:0001676 abnormal apical ectodermal ridge morphology
